Organism: Candida parapsilosis CDC317
Source: Gene Ontology annotations
Aspect: biological process
Evidence codes: IEA electronic annotation

Genes annotated directly (2):
- CPAR2_300150 (tRNA-specific adenosine deaminase): acts upstream of or within, IEA
- CPAR2_207670 (uncharacterized protein): acts upstream of or within, IEA

GO term: tRNA wobble adenosine to inosine editing
The process in which an adenosine at position 34 of a tRNA is post-transcriptionally converted to inosine. The wobble nucleoside of the tRNA sequence  (position 34) corresponds to the first position of the anticodon.
Identifier: GO:0002100
Parent terms: is a tRNA wobble base modification; is a adenosine to inosine editing
